Disease: Glycosylphosphatidylinositol Biosynthesis Defect 25
Species: Homo sapiens
Database: Rat Genome Database disease ontology annotations
Description: A glycosylphosphatidylinositol biosynthesis defect caused by homozygous mutation in the C18ORF32 gene on chromosome 18q21.
Identifier: DOID:9003554
Synonyms: GPIBD25; neurodevelopmental disorder with hypotonia and contractures
Parent terms: is a Muscle Hypotonia; is a Glycosylphosphatidylinositol Deficiency; is a Developmental Disabilities
Evidence codes: IAGP association of genotype and phenotype

Genes annotated directly (1):
- C18orf32 (chromosome 18 open reading frame 32): IAGP from OMIM
